TCF7L2 (transcription factor 7 like 2)
Homo sapiens, ChEA3 tissue library, circulatory

Content: genes co-expressed with the factor in samples of this tissue

Co-expressed genes (300):
KLHL28 NEK5 AC012454.4 GPM6B SLC5A5 CACNA1A EMC3-AS1 SRARP ZC2HC1A CMB9-22P13.1 FAM161B CCDC158 RASGEF1B ANKDD1A GCNT3 IKZF5 METTL4 C2 SLITRK5 TMEM105 RNF222 VDAC1P8 GPR35 IGHVII-20-3 MTND2P12
CIBAR1P2 CHGB MOGAT3 PEAK3 RHD DCP1A MACC1 RP11-617J18.1 CAPN12 RASSF6 DZANK1 UBE2L5 CADM1 PTAFR DDX25 IQCN ZNF396 NCOA1 KCNT1 SLC36A2 MYL10 CA6 NMUR1 RP11-209M4.1 ZNF738
KCNJ3 MSR1 AC136289.1 GCNT4 NPAS3 KLHL35 RPS6KA6 RNF157 BCL11A FBXO48 ZNF333 LIPH ELAVL3 NEUROD1 SULT1A1 AL354828.1 CFAP107 ZNF345 STPG1 B3GAT2 KLRK1 SYT14 DNASE1L3 FAM186A ZNF652
AC009967.3 FRMPD1 RP11-819M15.2 VWA5B1 GAL3ST4 PAQR8 SUMO4 PCDHB16 AC005154.7 ZNG1E ANKS1B IZUMO1 FAM153CP CRIPT CIART ANKRD45 GRAMD2A ZNF430 WDR17 ZC3H12D CCDC170 RIC3 BACH2 CTD-2521M24.4 CNNM2
TRIM72 TMEM191C ZNF662 BCL2L15 FABP2 CDH7 A1BG FGF23 EEF1AKMT3 PHACTR1 CAMK1D RP11-358L22.2 MEFV TLR10 GPM6A THRB BTN3A2 PRRG3 SPATA17 CD3G ABHD18 IAPP KCNJ14 LRRC19 SOCS2
FCRL2 DCD CDHR4 CYP3A5 TAT RP5-1198O20.5 SMIM31 CYP1A2 ZNF649 SRRM1 APOBEC3D GIPR GSDMA HMGB1P39 ABHD1 PLD5 C3orf70 SCYL3 PGCKA1 RP5-994D16.11 GSTO2 ETFBKMT CNR2 MLLT3 VRK3
FBXL17 GBP1P1 PPM1K RP11-382D8.5 CSF2RA JAZF1 MS4A2 RASGRP4 CHST5 UPB1 NFAM1 S1PR5 R3HDM2 PCDHB1 SLC15A1 RHBG RGS16 AC002429.5 ZNF253 CHST12 MARVELD3 LUZP2 ZNF268 PTGES3L MYO15A
CHIAP2 ZNF835 ARID5B EIF3EP2 KCNJ2 CFAP251 RAB2B ZNF121 RP13-93L13.2 AVIL SCIN PGBD5 RPSAP36 HSH2D RP11-15G8.1 PER2 ZBTB8B RIC8B SCRG1 FCF1 CTC-543D15.1 FBLN7 RP11-211G3.2 NCMAP PDZD7
RSKR SMIM19 RP11-570L14.1 ADD2 PYROXD1 TSLIG3C WIPF3 ZNF540 MPP7 ZBTB8A PXYLP1 TSLIG2 TBXA2R TNIP3 LIN52 ARHGEF26 OR1AB1P RND1 ILDR2 SDK2 FAM124A ARID3A ST8SIA1 ATF1 MTND4P30
NAALADL2 CA5A NOVA1 CEACAM8 SCUBE1 ZNF99 TINCR RP11-111M22.2 UNGP1 RP11-451G4.2 PRR3 RFFL HSPE1P10 C6orf132 CFAP68 AC025335.1 ACVR2B CTRC DNAAF1 ZNF660 LGI1 C1QTNF2 C2orf68 CLNK CCR4
ZNF284 BCL2L14 RP11-515E23.1 OPRD1 NPAP1P2 PHACTR3 LILRA2 ZNF571 SLC25A45 PGBD4 MIX23 MARCKSL1P2 ZNF688 NEDD4L AC000367.1 ATP6V0D2 CELF4 GPR157 TTC39C WDR31 ZNF385C SLC26A4 KLK11 AS3MT ZNF280B
TMEM68 EML6 TMEM266 ZNF578 RP11-77H9.1 SRGAP1 UBTFL9 ALG14 SLC35F1 ZNF230 LRG1 RPL23AP87 BCDIN3D ANKS4B HYCC2 LILRA5 STAC2 SLC25A53 MIXL1 GATAD2B ASB8 DENND2C APOBEC3G PRRT2 CICP27
